Organism: Dictyostelium discoideum
Source: Gene Ontology annotations
Aspect: molecular function
Evidence codes: IBA biological aspect of ancestor

Genes annotated directly (1):
- DDB_G0288039 (hypothetical protein): enables, IBA

GO term: inositol-5-diphosphate-1,2,3,4,6-pentakisphosphate diphosphatase activity
Catalysis of the reaction: 5-diphospho-1D-myo-inositol 1,2,3,4,6-pentakisphosphate + H2O = 1D-myo-inositol 1,2,3,4,5,6-hexakisphosphate + phosphate + H+.
Identifier: GO:0052845
Parent terms: is a inositol diphosphate pentakisphosphate diphosphatase activity
